Set: WARFARIN
Species: Homo sapiens
Database: Harmonizome dataset DGIdb Drug Targets 2026
Description: A hydroxycoumarin that is 4-hydroxycoumarin which is substituted at position 3 by a 1-phenyl-3-oxo-1-butyl group. (Chemical Entities of Biological Interest Ontology, CHEBI_10033)
Link: https://dgidb.org/results?searchType=drug&searchTerms=WARFARIN
Set type: drug
Association: protein-drug associations by data aggregation and curation
Measurement: association by data aggregation

Genes (32):
- PRSS53 (serine protease 53)
- STX1B (syntaxin 1B)
- FRAS1 (Fraser extracellular matrix complex subunit 1)
- NKX2-6 (NK2 homeobox 6)
- ASPH (aspartate beta-hydroxylase)
- FGFBP2 (fibroblast growth factor binding protein 2)
- VKORC1L1 (vitamin K epoxide reductase complex subunit 1L1)
- NEDD4 (NEDD4 E3 ubiquitin protein ligase)
- DDHD1 (DDHD domain containing 1)
- GAS6 (growth arrest specific 6)
- STX4 (syntaxin 4)
- LRP1 (LDL receptor related protein 1)
- CRP (C-reactive protein)
- CYP2C18 (cytochrome P450 family 2 subfamily C member 18)
- VKORC1 (vitamin K epoxide reductase complex subunit 1)
- EPHA7 (EPH receptor A7)
- PROS1 (protein S)
- DNMT3A (DNA methyltransferase 3 alpha)
- HNF4A (hepatocyte nuclear factor 4 alpha)
- CYP3A7 (cytochrome P450 family 3 subfamily A member 7)
- SLC15A2 (solute carrier family 15 member 2)
- VWF (von Willebrand factor)
- PROC (protein C, inactivator of coagulation factors Va and VIIIa)
- ALB (albumin)
- SLCO1B3 (solute carrier organic anion transporter family member 1B3)
- MTHFR (methylenetetrahydrofolate reductase)
- BGLAP (bone gamma-carboxyglutamate protein)
- VEGFA (vascular endothelial growth factor A)
- MYC (MYC proto-oncogene, bHLH transcription factor)
- SLCO1B1 (solute carrier organic anion transporter family member 1B1)
- CYP2C9 (cytochrome P450 family 2 subfamily C member 9)
- TP53 (tumor protein p53)
